Organism: Homo sapiens
Source: Enrichr library GeDiPNet 2023
Set type: genes associated with a disease
Resource: http://gedipnet.bicnirrh.res.in/

Genes (12):
- APOA2 (apolipoprotein A2)
- APOB (apolipoprotein B)
- APOE (apolipoprotein E)
- CYP27A1 (cytochrome P450 family 27 subfamily A member 1)
- EPHX2 (epoxide hydrolase 2)
- G6PC1 (glucose-6-phosphatase catalytic subunit 1)
- GHR (growth hormone receptor)
- GPC1 (glypican 1)
- LDLR (low density lipoprotein receptor)
- PPP1R17 (protein phosphatase 1 regulatory subunit 17)
- SLC37A4 (solute carrier family 37 member 4)
- TTPA (alpha tocopherol transfer protein)

Set: Eyelid Xanthoma
